# unidimensional cell growth

Organism: Gallus gallus
Source: Gene Ontology annotations
Aspect: biological process
Evidence codes: IEA electronic annotation

The process in which a cell irreversibly increases in size in one [spatial] dimension or along one axis, resulting in the morphogenesis of the cell.

Genes annotated directly (1):
- BIN3 (bridging integrator 3): involved in, IEA

Further genes annotated to more specific terms (1):
EDN2

Identifier: GO:0009826
Synonyms: cell growth along one axis; cell growth in one dimension; cell morphogenesis by unidimensional growth; polar cell growth; polarized cell growth
Parent terms: is a cell morphogenesis; is a cell growth; is a developmental growth involved in morphogenesis
Child terms with annotated genes: cell tip growth (1)
